# Subependymal Glioma

Organism: Homo sapiens
Source: Harmonizome dataset DisGeNET Gene-Disease Associations
Set type: disease
Association: gene-disease associations curated from genetic association studies
Measurement: genetic association by data aggregation from genome-wide association and other genetic association studies

Genes (13):
- DCX (doublecortin)
- GRIA1 (glutamate ionotropic receptor AMPA type subunit 1)
- HIF1A (hypoxia inducible factor 1 subunit alpha)
- MTOR (mechanistic target of rapamycin kinase)
- NEFL (neurofilament light chain)
- NHERF1 (NHERF family PDZ scaffold protein 1)
- NHS (NHS actin remodeling regulator)
- NKX2-1 (NK2 homeobox 1)
- PAX6 (paired box 6)
- PDGFRA (platelet derived growth factor receptor alpha)
- TRPS1 (transcriptional repressor GATA binding 1)
- TSC2 (TSC complex subunit 2)
- UFD1 (ubiquitin recognition factor in ER associated degradation 1)

Link: https://www.disgenet.org/browser/0/1/0/C0206725
